# adrenal gland (part 2 of 2)

Organism: Homo sapiens
Source: Harmonizome dataset GTEx Tissue Gene Expression Profiles
Set type: tissue
Association: gene-tissue associations by differential expression of gene across tissues
Measurement: gene expression by RNA-seq

Either of a pair of complex endocrine organs near the anterior medial border of the kidney consisting of a mesodermal cortex that produces glucocorticoid, mineralocorticoid, and androgenic hormones and an ectodermal medulla that produces epinephrine and norepinephrine. (BRENDA Tissue and Enzyme Source Ontology, BTO_0000047)

High expression, continued:
NCAM2 MED21 USP40 FAM174A ANKRD39 LRRC63 ACP2 MRPL51 CCIN BPNT2 DLGAP1 MEG9 PPCDC RANP1 P2RX3 TSPAN18 SNORA40 TAS2R8 ZNF79 EIF2S2P4 MARK3 KCNG4 RSL24D1P2 CIBAR1 GIN1
ST13P15 MEST GABBR2 SEC24A UNC5C LETM1 DYNC2I2 SPRY3 PYROXD2 TNPO3 CLPX RPL7L1P8 HSF2 NOL3 WDR3 SLC25A6 MFSD6 TOMM22 NDUFB5 MIR5047 AGTR1 SATB2 EPDR1 HSD3B1 ELAC1
PHB2 PSMD9 SLC6A2 HERC4 NRSN2 CD55 ZBED5-AS1 NCBP2 BCL2L2-PABPN1 ANAPC11 EIF4A1P7 VAPB SELENOS SEC22B LYZL2 CLU MDP1 STN1 UBA3 PNPO HIGD1AP8 CCND3 EPHX2 COG4 MBNL2
TNFRSF10B PA2G4P2 SUGT1P1 CCNJP2 LINC00863 TFE3 FBXO25 SLC7A15P SPANXN3 SSX7 KLHL12 TLCD5 SORBS2 LRRC8D SF3B6 MDH2 TMEM52 LPCAT3 SLC27A6 DNM3 COPS4 GLUD2 TEX2 TWNK WDR37
APEX1 FBXO36 BRWD1-AS1 AGFG2 CHGA OPRM1 EBAG9 VPS11 HEXA REPIN1 SUMO1P4 NIPA2 CDADC1 MGST2 KCNK9 ADAM3A OR7C1 BTN2A3P ZNF608 PSME1 MT1P1 CACNG1 MATCAP2 MIR1257 DHRSX
ZNF436 P2RX6P MRPS36P4 PAFAH1B3 CDKN2A RTN4 WDR18 TAF9 NDUFS1 AK3 HS6ST3 COL26A1 GLOD4 RTL1 SLC26A2 SMUG1 TIGAR MIR431 CPNE9 ARPC1A SYCE3 MRPS21 PSMA1 CREB3L3 HADHB
HSDL2 DCP1B DCAF6 OAZ1 LRRC39 COPS5 PGK1 MT3 GRID2IP IMP3 TRIM67 SLC12A5 PMVK BANF1P3 CBY1 GBA1 LSM3P3 RNASEH2C CPN2 CACNG2 CHMP7 BRCC3 DAXX VEZT CDK20
GTPBP10 HESX1 PTGES2 ANKRD7 P4HTM FSTL3 GTF3C3 SIGLEC11 DAP PAAF1 CASD1 TMX1 NDUFAB1 SCG2 XPR1 TMPRSS9 TRMT10A HTATSF1P2 SRRM3 FBXO33 ULBP3 HOXA5 MRPS18B UQCR10 SEZ6L
NDUFS2 MIR330 POLR2L DYRK1B ARHGAP36 ZBED1 VTRNA1-3 ARHGEF28 SLC39A1 GBE1 MRPL2 POLR1D ACYP2 RAD1 CYP20A1 DGKK WBP1L ST13P19 DUSP23 FBXO6 TMEM184C NDUFC1 VN1R28P SCRT1 SMYD3
SLC25A5P7 EZR-AS1 MIR3661 FBXL18 C6orf52 PRDM12 RHEB USP9X SLC25A13 AKAIN1 FHOD3 DTYMK C1orf50 ASB6 HMBS HADHA NADK ELK1 ARMCX6 SDHA PEX26 TZMP1 TMEM97 SYPL2 C11orf86
NUDT4B IFI6 MYT1 ACSBG1 GATA6-AS1 PARN NHS-AS1 COLEC11 TMEM69 NEFH AXDND1 TRPC4AP REEP5 XTBD1 SLC30A3 CASP16P SYP-AS1 TXNL1 NAXD PCBD1 C14orf119 PPM1AP1 MARCHF8 IGDCC4 DPYS
BYSL DCAKD SLC25A52 RANBP17 ZFHX4-AS1 MGAT2 CASC15 PACSIN2 ANO7L1 PSAT1 PGGT1B SIRT1 UBXN4 PDF RGS7 CRIPTO3 XKR9 AP1M1 NAPB ZNF629 PPP2CA TPI1P1 MIR433 GUSBP5 RNF43
CARD6 COMMD1 LSM12P1 MRPS10 UBE2D4 ZBTB40 ZNF234 CERT1 CS SAR1B RNF128 EZR ZIM2 IL17RC RFT1 PSMD10 UROS PRLR SAP18 TFPI2 PRKAR2B TMEM17 CD14 RFPL1 GRASLND
EFTUD2 GET1 RPS11P6 GAPDHP48 ALDH2 BSG KLK15 DNAJC6 CYB5R3 PSMA4 MIR1287 CHST11 AAGAB PMCHL1 FXYD6P1 C1orf74 SPINK9 CD63 FTO FBXL8 UOX MOCS3 GTF3C6 TMEM145 CHST4
BSN APP MRPS18A ETV5-AS1 MIR3652 MAP3K13 RAD21 SMG5 SLC17A3 NDRG4 DPH6-DT ACSS2 NR1H4 ARMC9 IGSF5 RBP1 PITPNM2 AURKAIP1 DYNLL2 AGPAT5 PNMA8A NIPSNAP2 PACSIN3 NUSAP1 ST13P6
NDUFB1 ACTR3BP6 RALA ASF1A ANAPC13 CMKLR2 KLHDC8A GALT HNRNPA1P44 MEIS1-AS2 HPRT1 FAM222A SPESP1 CXXC1P1 AP5Z1 POP7 STK4-DT MED12L FAM170A AGAP12P CYB5D2 MLYCD KNDC1 SURF1 LINC00290
MRPL55 SLC29A1 SLC27A2 SPMIP5 EXOSC3P2 SYP ZNF684 MCOLN2 RNF208 BTN2A2 LRRC8E FH MTRF1 AKAP3 SSTR5 MAPK13 RPL35P6 LINC00106 RHBDL3 INS CIAPIN1P SLC35A4 DCPH1 PLEKHM3 LCA5L
H2AP RANGAP1 FUZ RPA3 PSMD7 VPREB3 SLC35D3 RPL12P9 CHPF2 MEG3 ZNF772 BRI3 CTTN MRPL20 HAT1 TENM3 GABRG2 ZNF714 NANOGNBP1 PWWP2AP1 TSEN15P1 ATP5PB PDIA5 USP13 UQCC1
ATP8A2 CCDC117 PTGR2 NPY CDH18 ATP5F1A MTCH1 SLC25A20 PPP1R17 SEC14L4 IFNNP MLXIPL IRF2 TRIM60P14 CCDC170 TMEM179 CCDC69 PDHX MAPK8IP2 IDE DUS4L OSTM1-AS1 POLR3H SGK3 ENPP7P8
IGSF11 SRY SNORA14A PSEN2 KCNMB4 MRPS12 SPRYD7 UBE2M IARS1 LINC00473 ZNF468 SLC7A4 NIPSNAP3B AKR1D1 COQ3 SKIC3 ADAM22 CKMT2 RAB13 CD276 ASB13 NME4 PAFAH1B2 PPIAP21 USB1
STAT5A GSK3A WNT11 DCTN6 SHISA4 GLCE WDSUB1 IFT70B BLTP2 CRIPTOP7 ZFR2 CRIPTO C1orf226 SLC30A9 MIR369 URM1 ZNF737 CCDC38 ACOT2 P3H4 GLRA1 TEX28 ALPL CEP41 POMP
CACNA1I FGF12-AS1 TBCAP1 TAS2R67P PIN1 ZMYND12 YWHAG LLGL1 SLC41A3 PSMD3 VMA12 SLC35G2 KY CALB2 PGAM5 BCRP1 ATOX1 TNXB FNDC9 OAF RBPJP5 ZFAND4 STAB1 HTN3 SNX4
PPP1R26P2 GRAMD4 RNF141 NDUFV2P1 NDUFAF8 SUGP1 LINC00311 VAC14 DCAF13 CCDC43 USP51 ARSG MRFAP1 FXR1 CDX4 GOLGA6L7 HSPH1 MTG2 TCAIM ATP13A3-DT TAS2R7 NAALAD2 UBE2V1P2 OXLD1 NPY6RP
RN7SKP8 LINC00683 TRIM54 SFXN5 NAPG C19orf81 NUBP2 PNPT1 EEF1B2P4 GLE1 DSTNP5 CRISP1 ANAPC16 ACTR3 ZNRF3 RPS26P11 XKR3 ANHX USP14 HEATR3 MAGEB18 FAM135B YTHDF2 HOXA7 MRPS30
MDH1

Low expression (1059):
BACE2-IT1, DNAJC19P7, MBP, GAPDHP21, RPL26P9, FTLP14, FRY, PRSS41, BACH2, CNKSR1, SEMA5A-AS1, ANKRD33B, ZNF385C, PGCKA1, FRY-AS1, CLEC4F, ACKR3, GP1BA, GRM2, PRKCG, MIR4440, EEF1DP3, CYP51A1P3, SOD1P3, HDC,
CLIC6, NHERF4, DOC2GP, MRPS33P2, B3GAT2, RETREG1, HSPD1P21, PLEKHG3, RPSAP52, C13orf42, EGLN3, MYO18A, GUCY2GP, AQP4, GUCY1B1, PER2, SMAD3, PPP2R5A, SETP17, PDE4D, PRELID1P3, H2AZP3, ZPR1P1, TBC1D1, MRPL37P1,
ARHGAP24, KRT83, RPRML, CLMN, SLC38A1, CTCFL, GP6, HES5, DYNLL1P1, SNORD12C, LINC00222, MPIG6B, EIF5AP2, FAM209B, LINC00221, POU5F1, FIGLA, TBC1D8, SLC22A20P, LRIG1, CACNG8, PRR35, NFATC2, CACNG6, KDM7A,
NODAL, OR52N2, KIF25-AS1, EGFEM1P, ANKRD37, AMZ2P2, TRGJ1, RHAG, DRC11L, FXYD7, CCNB1IP1, HOMER1, FGF8, ALMS1-IT1, PRAG1, DUSP22, IRF7, ALPP, PROKR2, GPR146, GPAT3, GPR52, GCSAML, SCGB1A1, ARRDC2,
TBC1D29P, KRT8P23, PPDPF, GAL3ST1, NBPF13P, GPAT2, COL11A2, PRKX-AS1, MIR3941, H3P38, RPS2P39, NPM1P35, RPL9P16, CBX3P7, MIR642A, RPS15AP40, ACTBP1, FKBP4P1, MAS1LP1, MFHAS1, CECR3, PTMAP3, RPL5P2, TMEM131L, TUBAL3,
OR7E47P, CHI3L1, FOXP1, C10orf90, RPS10P7, RPS17P1, GRB7, PIGA, ARSH, LINC00479, MYL7, SUN2, RND1, KLRF1, MIR296, HMGB1P9, CTSG, KLRC3, CD200R1L, KLHL23, LMO4, P2RY11, METTL21C, SLC7A5, RPS6KA2-IT1,
GJD4, NCALD, PROC, TEX12, ABT1P1, MKRN3, BCL2, KCNRG, SNX18P7, ALOX15, LINC00365, MALT1, CD207, RASA3, CDK14, IDH2, OR52B3P, CTXN3, SNORA70, ANKH, PROP1, CCR9, PTTG2, TRAV18, SOX11,
VN2R10P, DYDC2, LTA, SRARP, MRPL23-AS1, GSDMB, SLC25A48, FMO9P, CACNA2D2, EFCAB8, HMGA2, GFI1B, FOXO3, RHEX, H2AZP1, TNNI1, NLN, C10orf71, TESPA1, REM2, RNA5SP490, ASTL, ANKRD40CL, KAT2B, GAPDHP42,
METAP1, COX5BP7, LRRN1, SEMA4A, PTCHD3P2, WASF5P, OR5B12, PLGLB1, CALCB, HEY1, RBM20, TMEM14EP, IL2, KRT8P29, HES4, MIR600HG, DRAXIN, NR3C1, C20orf204, PERM1, STK40, NEPNP, TRIM59, MT1XP1, SMTNL2,
LINC00402, PRKX, CD160, ANKRD18B, RAB44, SNRK, MAS1L, WDR49, SLC60A1, VWC2, CCDC166, GCNT2P1, IPCEF1, CHRM5, PLXNA2, IL12A, LIPC, FRMD4A, KRTAP10-5, RPL22P18, OR7E11P, ATP5MC1P1, RNA5SP237, OR7E36P, ANKRD33B-AS1,
MTURN, KRT8P34, CSAG4, MTUS2-AS1, RPS27P15, RGS13, RPS7P12, ITGA6, MAGEA3, FAM110B, RPS6KA5, GLULP4, MIR1231, CREB5, IL31RA, BANF1P2, SBK2, PDE7A, RRM2P3, FYB2, AGRN, GRIN3B, AMPH, ARHGAP26-IT1, CIMAP1A,
GNLY, PIWIL2, PLEKHA1, GAGE2D, PHGDH, TOX, RPL22P19, XG, CMYA5, GSG1L, PDE4DIP, RNA5SP129, GFRA1, MKRN6P, EPHB6, SPCS2P3, CNPY1, PPEF2, MARK2P13, HSD17B1P1, GATA1, AQP10, POLE, OR10Q1, ETS2,
TPTEP1, PTGDR, KRT18P26, AMPD1, PAIP2B, OSBPL6, ARID5A, TNRC18P3, ELL2, NAV2-AS3, GUCY2D, MET, TRDC, FOXJ1, RLN2, FUNDC2P4, ATP1B4, FGF5, ADM5, H2BC27P, KLF12, IL24, SWINGN, SMIM5, POU2AF2,
NEUROD6, MECOM, OR1L8, ATOH8, RPL30P7, LRRC37A11P, DBN1, SPTSSB, LINC00293, GRM4, SETBP1, PLIN4, ZDHHC11, GCNT2, ANXA3, PPIAL4D, SFTPD, IL1RAPL1, SYNE2, IWS1, MPZL3, PPP1R2P6, CA4, C1QTNF12, PSORS1C3,
KRTAP5-1, GUCY2C, TEDC1, NR1I3, ERICH4, ST6GALNAC1, LINC00200, HNRNPKP5, TPSD1, YPEL1, PLEKHB1, RNF19A, SMPX, NOTCH1, AURKAP1, RPL7AP14, RBM44, PRMT8, FAM194C, PAICSP1, SULT1C2, LY6G6C, PLGLB2, ERFE, EPPK1,
BCAS1, C17orf67, FYN, ANXA11, AIFM1P1, DUSP2, IGHVII-78-1, RGPD4, RSKR, MSANTD1, RPS24P17, CDH1, PLEKHA7, BCO1, TBX10, H1-1, CLDN6, MST1R, FCMR, PTGDR2, LINC02694, LINC00487, RPL21P28, SETP21, SNRK-AS1,
SNORA36A, PELI1, LRIG3, TNK2, LCN8, CARNS1, RPL21P134, ADAMTS16-DT, STXBP6, PRKCE, MIR637, IQCJ-SCHIP1-AS1, SH2D1B, IL3RA, CD274, GFOD1-AS1, TRAV41, ARHGAP6, OACYLP, FAHD2CP, SIPA1L2, XCL1, PROK2, MYH3, CDH6,
RPS20P15, FOXI2, IRGM, WFDC2, RNF144B, TRIM43, GPR35, MYO1B, NFE2, H1-4, LBR, TSPAN2, PRKAG2, CILP2, HCG22, MYCL, DTX2P1-UPK3BP1-PMS2P11, PTPRU, SPDYE4, TEDDM1, IFITM5, SERPINI2, COBL, MYRIP, HMGB1P44,
AFDN, ARHGAP31-AS1, SPATA41, CYCSP39, MIR567, BANF1P4, ATP5PBP7, OR14L1, RPL21P17, RNU1-19P, MPTX1, TRAV34, MIR192, TAS2R39, RNA5SP247, ARHGAP29, TRGVB, ALG1L5P, WFIKKN1, TTLL7-IT1, PDC, PAG1, GAPDHP54, GAPDHP66, LDHAL6B,
HDAC1P1, TFAP2D, CLEC2A, LINC02915, LINC00393, ERBB2, PLCH1-AS2, HBZ, CMA1, DOP1B, TRMT9B, OR52N3P, TUBB8P11, APBA1, CDCA7L, FOXP1-IT1, BEAN1-AS1, ZDHHC11B, SLC6A7, CLEC2L, LINC02906, ARHGAP26, ATP5MC1P3, PRSS53, SLC28A3,
TPSB2, CTSLP8, RFPL4AL1, CDC14A, LAMC2, ERVH48-1, USP12, DPYD-AS2, UPK3A, ZNF709, TLL2, STAT4, CCDC88C, SOX5, ARGFXP1, NPIPB6, FNTAP2, RPS2P45, SIGIRR, KLF6, NAALADL2-AS2, GFOD1, MTCL1, SLC16A5, CD1C,
ELL2P1, SEMA6D, ILF2P1, SLC3A1, MBOAT2, VWA2, RPS3AP15, CRYM, MIR3179-2, RAPGEF2, CISH, RNA5SP155, CD8B2, ADGRD1, SUV39H1, LINC00323, DIPK1A, KRTAP3-3, ZNF622, LCN15, NTN1, ARAP2, OR9A2, ANKS4B, TMEM273,
FAT1, OR2AO1P, RPL21P11, CFAP45, CTLA4, ZMYND10-AS1, PNPT1P1, PLEKHG1, ARF1P2, MELTF, TTLL10, LINC00161, TACR3, LINC00112, OCLN, FAM27D1, OSBPL3, CELF2-AS1, NPAP1P6, DIP2C-AS1, GNAT1, GUSBP3, GJA3, IGHV3-35, CARM1LP,
MSGN1, MMGT1, RPS18P13, CACNA1F, TMEM74, OR10G8, COX4I2, ART3, LDHAL6EP, SHISA2, DIPK1C, MS4A2, TAF13P2, OR2X1P, MAP3K14, IFNE, NPSR1, MAP4K4, LGALS4, GALNT18, SMIM24, LYSMD4, IGHV3-38, LYPD6, MYO3B,
SNORA54, LINC00943, FSCN3, CLLU1, CYP4F8, EI24, TEX21P, PKP2, OR7E14P, GFRA4, TPSAB1, HPCA, MCTP1, CYS1, AMZ1, ANKRD20A10P, RHPN2, LOC401913, LGR6, RPS2P4, PKD1L1, ANG, CRTAC1, SLC38A3, IL9R,
SLC52A1, MANSC4, UBALD2, HEY2, IGHV3-79, EGFL6, PRKAG2-AS1, SDR9C7, SEMG2, MYO1E, GPRIN3, MAPK15, OSTN, ODC1, RABGAP1L, NCMAP, OR5E1P, DHRS3, CD69, AVPR1B, NCKAP5-IT1, EMP2, PADI2, MTND5P28, PDE3A,
CNNM4, EFHC2, LCE2A, AICDA, CBX5P1, SLC29A2, DUXAP7, KIT, WNT2, P2RY14, FURIN, RIPK4, MACROH2A2, OLIG2, H2BW2, CEP164P1, KRTAP1-3, STK26, FGF13, FAP, MUC8, C1QL2, HLCS-IT1, C16orf90, SIGLEC6,
ADCY10P1, TMEM278, ANKRD62P1-PARP4P3, SLC5A2, MEP1B, FAM174B, COL10A1, GAREM2, KRTAP10-2, KRTAP2-3, RELL1, PLCXD2-AS1, LINC00659, LRRC31, MTND3P10, NMT2, LINC00944, FER1L6, ESRP1, ARHGEF38-IT1, MARCKS, RCAN3, HTR5A, TRPV6, PM20D2,
SCHIP1, EPHA3, ZP2, IGFBP3, CSRP2, TPPP3, STON2, KLRC4-KLRK1, KRT17P1, TMEM256P1, KCNK7, SEMA5A, KERA, SDC2, TGFA, HIVEP1, DIP2A-IT1, TRPV5, MIR194-2, ZNF385D, TTF1, UGT8, LOC440461, MIR4697, FOXQ1,
TUBB2BP1, KCNJ14, LINC00511, ASB15, SSTR1, CAMP, AK4P1, KCNQ4, ZBED2, LIN7A, ALG1L7P, MARK2P6, PIWIL4, ACR, GPR153, CCR10, URAD, UPK1B, SLC6A19, MIR1-2, NIFKP8, F5, RPS26P49, LNPEP, AGMO,
KANK1, IL17C, EIF4E3, NAV2-AS2, SNORD4B, LINC00314, MCCD1, KRTAP19-5, PTP4A1P3, SNORA36B, MIR320C1, CHCHD4P4, TPT1P1, LTV1P1, ANP32BP2, RPL7P48, RNU6-82P, PLXNB1, MIR3657, MIR3939, ULK4P1, CNKSR3, PCAT2, LINC00113, PLCE1-AS1,
PYDC2, IGLV3-12, MAGEA7P, OR11M1P, LARP1B, SUMO1P2, LETM2, CSNK1A1P3, TRBV7-7, FXYD1, LINC00272, STUM, COL6A5, SNHG12, KLHL30, SMC6, KCNA1, MAGEB16, KIF4CP, WNT5B, KCNK17, FAM81A, RYR2, CHRNE, RPS7P2,
JUP, ACSS1, NRBF2P1, FRMD4B, GOLIM4, AMOTL1, NIFKP1, FAM178B, MTUS2, PTBP1P, LINC00958, ATP5F1BP1, SDR42E1, SNRPEP9, ITIH5, FAM181A, IL9RP3, BDKRB1, CRHR2, SEPTIN11, STYX, SPINT1, TNFRSF4, FGF13-AS1, BARD1,
NANOGP6, PLXDC1, ANK3, CLEC9A, CBS, KIF25, SH3RF1, AGO4, OXGR1, PRODH, USF3, KRT71, HGFAC, NFKBIZ, LOC399716, RTTN, RPS3AP49, RPL21P120, MED6P1, PLA1A, MIR200B, ZNF80, DUSP8, FRMPD4, USP12-AS1,
TRGV9, PXDNL, EEF1A1P32, ZNF90P1, ALOX12P2, TMEM92, PGGHG, PSD2, ELK4, OCA2, ITGB3, RPL21, CGB8, SLC34A2, GABRA2, SLCO4A1, PDLIM1, ASXL3, SIK3-IT1, CCN6, ZMYND10, PDK3, GPR37, RAB5CP1, LDB3,
GRHL2, MGAM, NEDD9, EFHD1, EHD4, ANKRD62, TSPEAR, ACTN2, DMC1, ARL5C, TRPM6, CAPN6, ADD3, TSPAN5, ZNF22, KIF19, CNTN4-AS2, ANO2, ELMO1, MRGPRG, ABCC4, PLCE1, RD3L, SDK1, PPFIA4,
NAV2-AS1, CCNI, KRT8P26, PSMD10P1, CA12, ALPK2, PTPRK, SESTD1, SLC15A4, MIR3164, RNU6-33P, CA15P1, SLCO1A2, ATP2B1, FAM107A, CD226, ALG9, TRIM63, ENAM, DOCK9-AS1, LINC00424, MMP17, PPM1A, IGKV2D-23, LINC00939,
MTUS2-AS2, MTHFD2, FBXW12, LINC00160, INSYN2A, RAB25, RAD23BP1, FGD4, NTF3, PTP4A3, RGMB, ADRB2, JAG2, ARL10, KLF15, HMGB2, AP1M2, PDLIM3, SLC4A4, ENTHD1, SEMA6C, ARHGAP42P2, FBXW7, PBX4, CCDC149,
MT1JP, KLF1, CRIPTOP5, KCTD15, AZU1, RPS20P22, MSLN, SNX31, RASSF10, VN1R5, CLDN15, PROM1, KIAA1614, KRTAP5-AS1, PRSS46P, TMEM154, RGS17P1, TJP3, KEL, CCDC158, COL24A1, FAM27B, ACP7, SNRPFP2, BNIPL,
KCMF1, PGPEP1L, JMJD7, ZCCHC2, C1QTNF9-AS1, ZNF501, PLA2G10, KIF1C, N4BP2L1, ITM2A, SMG1P1, SASH1, LAD1, SLIT1, ENTPD2, TAF1D, RADIL, POLR2KP1, SELENBP1, MYO3A, SMARCC1, ADH6, SRMS, OR13A1, FABP5P7,
KLF13, MYL4, ITGAD, ZDHHC18, ZNF683, SLC35F2, ARHGAP8, MFSD2A, OR52B2, ZNF705A, ZNF354A, GRAP2, NPPB, CTD-2337A12.1, DEGS2, COL19A1, SLC20A1, SMG1, NIN, SLC25A6P5, CYP1A1, RBM24, OXCT2, ELF3, PMS2P9,
MAL, LOXHD1, STARD9, MROH3P, MLPH, GLT1D1, RASSF1, RHOD, HNRNPA1P26, ADGRG3, ANKRD65, ITGB4, ECEL1P2, DTNBP1, SH2D4B, TRAC, COX6B1P4, TMEM72-AS1, FRZB, FABP5, OR8D2, PIGZ, TIGIT, CALML3-AS1, NAPSA,
GLYATL2, BEAN1, H1-9P, OPALIN, NRARP, SYCP2, ZNF660, IP6K3, PRKG2
